Organism: Homo sapiens
Source: Harmonizome dataset Reactome Pathways 2014
Set type: pathway

Genes (30):
- STAT1 (signal transducer and activator of transcription 1)
- CEP43 (centrosomal protein 43)
- STAT3 (signal transducer and activator of transcription 3)
- FGF9 (fibroblast growth factor 9)
- BCR (BCR activator of RhoGEF and GTPase)
- FGF1 (fibroblast growth factor 1)
- PIK3CA (phosphatidylinositol-4,5-bisphosphate 3-kinase catalytic subunit alpha)
- FGFR1OP2 (FGFR1 oncogene partner 2)
- GRB2 (growth factor receptor bound protein 2)
- STAT5B (signal transducer and activator of transcription 5B)
- FGF20 (fibroblast growth factor 20)
- FGF23 (fibroblast growth factor 23)
- PLCG1 (phospholipase C gamma 1)
- FGF17 (fibroblast growth factor 17)
- PIK3R1 (phosphoinositide-3-kinase regulatory subunit 1)
- LRRFIP1 (LRR binding FLII interacting protein 1)
- FGF5 (fibroblast growth factor 5)
- CUX1 (cut like homeobox 1)
- FGF4 (fibroblast growth factor 4)
- FGF2 (fibroblast growth factor 2)
- MYO18A (myosin XVIIIA)
- FGF8 (fibroblast growth factor 8)
- FGFR1 (fibroblast growth factor receptor 1)
- FGF6 (fibroblast growth factor 6)
- GAB2 (GRB2 associated binding protein 2)
- STAT5A (signal transducer and activator of transcription 5A)
- ZMYM2 (zinc finger MYM-type containing 2)
- CNTRL (centriolin)
- TRIM24 (tripartite motif containing 24)
- CPSF6 (cleavage and polyadenylation specific factor 6)

Set: Signaling by FGFR1 mutants
